Organism: Rattus norvegicus
Source: Rat Genome Database disease ontology annotations
Evidence codes: ISO sequence orthology

Genes annotated directly (1):
- Kidins220 (kinase D-interacting substrate 220): ISO from OMIM; ISO from ClinVar PMID:17576681

Disease: Ventriculomegaly and Arthrogryposis
A severe autosomal recessive congenital disorder characterized by the onset of features in utero that are not compatible with life. Caused by homozygous mutation in the KIDINS220 gene on chromosome 2p25. (OMIM)
Identifier: DOID:9006183
Synonyms: VENARG
Parent terms: is a arthrogryposis multiplex congenita; is a Ventriculomegaly
